# PD015712

Organism: Homo sapiens
Source: Probes & Drugs

Targets (65):
- PTK2 (protein tyrosine kinase 2): biochemical pActivity 5.8
- FLT1 (fms related receptor tyrosine kinase 1): biochemical pActivity 9.2
- RPS6KB1 (ribosomal protein S6 kinase B1): biochemical pActivity 6.3
- TAOK1 (TAO kinase 1): biochemical pActivity 6.0
- CAMK2B (calcium/calmodulin dependent protein kinase II beta): biochemical pActivity 5.4
- PRKACA (protein kinase cAMP-activated catalytic subunit alpha): biochemical pActivity 5.6
- IRAK1 (interleukin 1 receptor associated kinase 1): biochemical pActivity 5.2
- CAMK2D (calcium/calmodulin dependent protein kinase II delta): biochemical pActivity 5.4
- MINK1 (misshapen like kinase 1): biochemical pActivity 5.1
- KDR (kinase insert domain receptor): biochemical pActivity 8.41; cellular pActivity 7.89
- IRAK4 (interleukin 1 receptor associated kinase 4): biochemical pActivity 6.1
- CSNK1D (casein kinase 1 delta): biochemical pActivity 5.3
- MAP4K4 (mitogen-activated protein kinase kinase kinase kinase 4): biochemical pActivity 5.8
- HIPK4 (homeodomain interacting protein kinase 4): biochemical pActivity 7.0
- MAPK9 (mitogen-activated protein kinase 9): biochemical pActivity 5.8
- PLK4 (polo like kinase 4): biochemical pActivity 6.3
- GSK3B (glycogen synthase kinase 3 beta): biochemical pActivity 5.4
- PKN2 (protein kinase N2): biochemical pActivity 5.3
- ALK (ALK receptor tyrosine kinase): biochemical pActivity 5.8
- FLT3 (fms related receptor tyrosine kinase 3): biochemical pActivity 8.21
- ROS1 (ROS proto-oncogene 1, receptor tyrosine kinase): biochemical pActivity 5.7
- BRSK1 (BR serine/threonine kinase 1): biochemical pActivity 5.4
- RPS6KA4 (ribosomal protein S6 kinase A4): biochemical pActivity 7.0
- MARK2 (microtubule affinity regulating kinase 2): biochemical pActivity 5.4
- NTRK3 (neurotrophic receptor tyrosine kinase 3): biochemical pActivity 7.3
- MAP4K5 (mitogen-activated protein kinase kinase kinase kinase 5): biochemical pActivity 5.8
- MET (MET proto-oncogene, receptor tyrosine kinase): biochemical pActivity 6.0
- KIT (KIT proto-oncogene, receptor tyrosine kinase): biochemical pActivity 7.77
- FGFR1 (fibroblast growth factor receptor 1): biochemical pActivity 6.1
- MAP4K2 (mitogen-activated protein kinase kinase kinase kinase 2): biochemical pActivity 5.6
- CLK2 (CDC like kinase 2): biochemical pActivity 5.7
- DYRK1A (dual specificity tyrosine phosphorylation regulated kinase 1A): biochemical pActivity 5.3
- RPS6KA3 (ribosomal protein S6 kinase A3): biochemical pActivity 5.5
- SRPK1 (SRSF protein kinase 1): biochemical pActivity 5.3
- SGK2 (serum/glucocorticoid regulated kinase 2): biochemical pActivity 6.0
- FRK (fyn related Src family tyrosine kinase): biochemical pActivity 7.5
- CAMK2G (calcium/calmodulin dependent protein kinase II gamma): biochemical pActivity 5.3
- PRKG1 (protein kinase cGMP-dependent 1): biochemical pActivity 6.1
- STK3 (serine/threonine kinase 3): biochemical pActivity 6.1
- INSR (insulin receptor): biochemical pActivity 5.6
- CDK5 (cyclin dependent kinase 5): biochemical pActivity 5.3
- AURKB (aurora kinase B): biochemical pActivity 7.2
- FER (FER tyrosine kinase): biochemical pActivity 5.9
- RPS6KA5 (ribosomal protein S6 kinase A5): biochemical pActivity 6.5
- CSNK1G2 (casein kinase 1 gamma 2): biochemical pActivity 5.4
- RET (ret proto-oncogene): biochemical pActivity 7.0
- LIMK1 (LIM domain kinase 1): biochemical pActivity 5.4
- CDK19 (cyclin dependent kinase 19): biochemical pActivity 5.7
- MARK3 (microtubule affinity regulating kinase 3): biochemical pActivity 5.5
- ROCK1 (Rho associated coiled-coil containing protein kinase 1): biochemical pActivity 6.7
- AXL (AXL receptor tyrosine kinase): biochemical pActivity 6.6
- FES (FES proto-oncogene, tyrosine kinase): biochemical pActivity 5.9
- LCK (LCK proto-oncogene, Src family tyrosine kinase): biochemical pActivity 5.9
- DYRK3 (dual specificity tyrosine phosphorylation regulated kinase 3): biochemical pActivity 5.4
- PLK3 (polo like kinase 3): biochemical pActivity 6.0
- ROCK2 (Rho associated coiled-coil containing protein kinase 2): biochemical pActivity 6.7
- PRKD3 (protein kinase D3): biochemical pActivity 5.1
- AURKA (aurora kinase A): biochemical pActivity 6.6
- NTRK2 (neurotrophic receptor tyrosine kinase 2): biochemical pActivity 6.0
- MAP3K20 (mitogen-activated protein kinase kinase kinase 20): biochemical pActivity 5.2
- FLT4 (fms related receptor tyrosine kinase 4): biochemical pActivity 7.4
- CSF1R (colony stimulating factor 1 receptor): biochemical pActivity 8.4
- MKNK2 (MAPK interacting serine/threonine kinase 2): biochemical pActivity 5.7
- CLK4 (CDC like kinase 4): biochemical pActivity 7.1
- SLK (STE20 like kinase): biochemical pActivity 5.7
